protein-folding chaperone binding
Danio rerio, Gene Ontology annotations

Binding to a chaperone protein, a class of proteins that bind to nascent or unfolded polypeptides and ensure correct folding or transport.

Identifier: GO:0051087
Synonyms: chaperone protein binding
Parent terms: is a protein binding
Child terms with annotated genes: Hsp70 protein binding (8)
Aspect: molecular function
Evidence codes: IBA biological aspect of ancestor; IEA electronic annotation

Genes annotated directly (1):
- bag4 (BAG cochaperone 4): enables, IEA; IBA

Genes annotated directly: enables, IBA (7):
dnaja dnajb5 fnip1 fnip2 ptges3l ubl4a zgc:122979

Genes annotated directly: enables, IEA (5):
- bag2 (BAG cochaperone 2)
- bag3 (BAG cochaperone 3)
- bag5 (BAG cochaperone 5)
- grpel2 (GrpE like 2, mitochondrial)
- hscb (HscB mitochondrial iron-sulfur cluster cochaperone)

Further genes annotated to more specific terms (7):
ficd dnajb6b sacs rnf207b rnf207a dnajc2 hikeshi
